Gene set: pallidal islands of Calleja
Species: Mus musculus
Database: Enrichr library Allen Brain Atlas
Set type: genes expressed above or below the brain average in a brain structure
Resource: http://www.brain-map.org/

Up-regulated or higher (301):
Nat1, Htr6, Rps6kl1, Epx, Trim21, Gnal, Cxcl13, Slc22a12, Atf1, Myl9, Fbxo8, Dmrtb1, Rasd2, Myoz1, Xirp2, Eif4ebp3, Gucy1a1, Gpx7, Casr, Sgca, Susd5, Ints9, Bcr, Kif18a, Nab2,
Fn1, Mrps35, Tac1, P2rx1, Acy1, Vwa2, Tasp1, Otof, Rubcnl, Mis18bp1, Hook3, Eaf2, Gng7, Rgs9, Ankrd60, Calr3, Pdyn, Rasgrp2, Flrt3, Pds5b, Taf4b, Ezr, Nek5, Inf2, Prcc,
Ankmy1, ZNF606, Slc26a5, Slc17a2, Camsap1, Cd3d, Pcdha6, Exoc6, Chad, Mdh1b, Nanp, Haus4, Tlr7, Gpr65, S100a5, Cbr3, Clhc1, Crem, Cnga1, Bcl11b, Gpr6, Wfs1, Mst1r, Cdc42ep5, Tmem213,
Tcf15, Sgcd, Fbxo2, Acot8, Duoxa1, B3gnt2, Fnip2, Sytl5, Tmem125, Zscan12, Rps13, Ccl22, Mospd2, Erlin1, Osbpl8, Nt5c2, Capn9, Wnt2, Gprin3, Tbc1d8, Nanos1, Adra2c, Zfp467, Yes1, Mettl27,
Garin1b, Icos, Lhx6, C10ORF10, C15ORF48, Arhgap22, C19ORF47, Sntg2, Cdc42ep3, Zfp28, Gpr149, Llph, Drd2, Kprp, Sele, Kcna5, C1qtnf7, Itga9, Srpx, Popdc2, Tmtc4, Gnrh1, Mep1a, Heg1, Nrp2,
Polr3d, Syde2, Itgav, Nhlrc2, Fbxo16, Cdk4, Insl5, Rps6ka5, Slc1a7, Lenep, Adcy5, Rhebl1, Ebf4, Il2rg, Gdf1, Dclre1c, Drd3, Dlx6, Efna2, Pttg1ip, Nphp1, Arl13b, Gpr83, Irx1, Crybg3,
Slc25a32, Pum1, Ppp1r2, Lrrc63, Aldh18a1, Slpi, Myo1b, PCDHGB3, Lat2, Nipsnap3a, Pik3c2b, Pabpc4, Ccm2, Cox15, Gpr88, Marveld1, Zbed3, Actl7a, Morn3, Rwdd2b, Slc4a1, Cryba1, Bik, Tnni1, Nup43,
Rgs18, Pts, Cldn10, Foxh1, Slc22a3, Hmg20b, Il17b, Chn2, Pde7b, Dcxr, Bcl9l, Adcy4, OR1S1, Adora2a, Slc34a3, Tcf21, Slc39a2, Hfm1, Ppp1r7, Tceal7, Lrrc8e, Fgf5, Slc22a1, Chrm4, Klk10,
APOBEC3B, Dock5, C11ORF85, Ric8b, Chrna2, Ccrl2, Serpina9, Krt14, Nrap, Trim26, Zfp516, Malt1, Gabrd, Btn1a1, Irak3, Traf4, Siglecg, Filip1, Stil, Lingo3, C12ORF50, Itgb8, Dnase1l3, Tal2, Mogat1,
Pde6a, Smyd1, Dnmbp, Lmbr1l, Lrrc42, Chmp1b, Cdh16, Prr15l, Slc4a11, Spats1, Lipi, Ddb2, Nt5dc2, Afp, Ccdc93, Npffr2, Ints12, Ikzf1, Zswim6, Grpel2, Crisp2, Ip6k3, Mageb16, Dcbld1, Dctd,
Pard3, Bfsp2, Or10p1, Drd1, Ssh2, Sertad4, Efhc2, Iapp, Hoxc8, Uhrf1, Ralgps2, Cyp26a1, Hhipl1, Kcnip2, Stat5b, Rhcg, Vwc2l, Tnfrsf17, Spon2, Pold1, Strn, Sall1, Chst2, Zbtb8os, Mms19,
CYP3A7, Aspn, Riok1, C16ORF72, Dgkk, Pde8b, Oas1b, Abcg2, Lrrk2, Tbpl1, Il13ra1, Arg2, Oprk1, Smyd3, Slc12a1, Rsu1, Pou2af1, Spem1, Inhbc, Trps1, Plac1, Pde10a, Fastkd5, Arglu1, Ccnb1,
Mzt1

Down-regulated or lower (300):
Aatk Abca2 Abcg8 Abhd8 Acad9 Aco2 Acot13 Acsl6 Adam30 Adamts16 Adrm1 Aifm3 Aktip Aldh3a1 Amn Ank Ankrd13d Ankrd24 Anln Anxa11 Apaf1 Atp10a Atp1a4 Atp5if1 Atp6v1a
Atp6v1g2 Atxn2l Bach2 Bcap31 Bcat1 Bcl2l2 Bend6 Bola1 C11ORF74 C11ORF95 C17ORF62 C21ORF59 C5ORF51 Cacna1g Camsap3 Capns1 Caskin1 Cast Ccdc18 Cct8 Cd82 Chgb Cib2 Clec1a Clk1
Clk3 Cmas Cnot10 Cnr2 Cog7 Cox7b Cpeb2 Cr1l Crkl Csdc2 Csf1 Ctps1 Cxcl3 Dcn Ddx19a Ddx3x Des Dip2a Dap3 Dmac2l Dnajc27 Dnajc6 Dnm1 Dock9 Dstn
Dydc2 Edil3 Efna5 Eftud2 Eif3f Elavl1 Elf2 Elp1 Eml2 Ephb3 Ephb6 Eps15 Erp44 Ets1 Exosc4 Fam149a Fam161b Fam8a1 Fgf13 Fgf16 Fgf23 Fgfr2 Flt1 Flt3 Flvcr2
Fmnl3 Fnbp1 Fxyd7 Gak Gfi1b Gk Glb1 Glb1l3 Gnas Gns Gpat3 Gpm6a Gprasp1 Gria4 Grid2ip Grik1 Gtpbp8 Gzma Hdx Hes3 Hexd Hlx Htra2 Ift81 Ina
Insig1 Ipo5 Iqgap1 Iqsec1 Itch Itpk1 Itsn1 Jam3 Kcnc2 Kcng2 Kcp Kctd3 Khdrbs2 KIAA0930 Kif5a Kif5c Kif7 Kifap3 Klc1 Klhdc10 Klhdc2 Klhdc3 Klhl14 Klhl22 Kndc1
Lamp1 Laptm4a Lmo4 Lsamp Ly6e Ly6g5b Ly75 Lynx1 Maea Mafk Mageh1 Mapk11 Marchf11 Mars2 Mast1 Matn3 Mpdz Mrpl22 Msl1 Nap1l3 Nars1 Nckipsd Ndor1 Ndufs3 Nefl
Nfasc Nfe2l1 Nfx1 Nkain3 Nme5 Nol4 Nop56 Npdc1 Nrsn1 Ntm Ntrk3 Nudcd1 Nup133 Optn Or10a2 Or11h6 Or51i2 Os9 Otos Pcdhga2 Pcdhgc4 Pcna Pex5l Pfdn2 Pfkl
Pgap4 Phkb Pid1 Pigv Pik3c2a Pkdrej Plbd2 Plxnb3 Ppard Prdx1 Prkn Psma5 Psmc1 Psme3ip1 Rab3d Rab4b Rabac1 Rbm11 Rbm15b Rhbdl1 Rnase12 Rpl28 Rpl4 Rpp25 Rragc
Rrp12 Rwdd2a Scand1 Scarb2 Scg3 Scnm1 Sdcbp Selenom Selenon Sema4g Septin7 Serac1 Sirt2 Slc13a2 Slc22a15 Slc22a4 Slc26a7 Slc35b1 Slc46a2 Smyd2 Snapc3 Srebf1 Srp19 Stard4 Stard5
Stk25 Stmn2 Syce1 Syt4 Tagln3 Tars1 TAZ Tbce Tcf25 Tead2 Tent5d Tfam Them4 Thy1 Tmem108 Tmem145 Tmem150c Tmem190 Tmem242 Tmem25 Tmem59l Tmem97 Tmt1a Trappc3 Trim3
Trim66 Tsc22d3 Tspan6 Ttll5 Tubb2b Tulp4 Ube2j1 Umps Uqcr11 Usp54 UTP14C Vapb Vsnl1 Wdfy4 Wdr41 Wsb1 Wscd1 Ywhaq Zbtb4 Zbtb41 Zbtb42 Zdhhc5 Zmat4 ZNF519 ZNF566
